neuroepithelial cell differentiation
Gallus gallus, Gene Ontology annotations

The process in which epiblast cells acquire specialized features of neuroepithelial cells.

Identifier: GO:0060563
Parent terms: is a columnar/cuboidal epithelial cell differentiation
Child terms with annotated genes: neuroendocrine cell differentiation (5)
Aspect: biological process
Evidence codes: IEA electronic annotation; IMP mutant phenotype

Genes annotated directly (4):
- FGF8 (fibroblast growth factor 8): involved in, IEA
- SOX11 (SRY-box 11): involved in, IEA
- A0A8V0XY91: involved in, IEA
- FGF2 (fibroblast growth factor 2): involved in, IMP PMID:16916506

Further genes annotated to more specific terms (5):
RFX6, ARX, BCCIP, A0A8V0YYW8, WNT11
